HP_SEVERE_INTELLECTUAL_DISABILITY
Homo sapiens, MSigDB 2026.2.Hs, Human Phenotype Ontology

Severe intellectual disability. Severe intellectual disability (ID) is defined as a type of ID characterized by severely sub-average adaptive functioning and intellectual functioning, with an intelligence quotient (IQ) the range of 20-34. [https://orcid.org/0000-0002-0736-9199]

Exact source: HP:0010864

Members (415):
L2HGDH, CDK5RAP2, UQCRQ, ASXL3, FOXE1, PHC1, THOC2, JKAMP, RBSN, UBA5, CEP85L, KCNH1, TRAPPC14, SATB2, AP4E1, KDM5C, ACSL4, SOX11, CACNA1D, TMX2, SRPK3, AFG2A, MAP2K1, PIGG, UGGT1,
FOXG1, PIGY, SLC12A2, ACO2, GATAD2B, SCN8A, RPL10, BCAP31, MACF1, CHASERR, AHSG, GNB5, UBE3C, WDR11, SPTBN4, LRRC7, POGZ, EIF4A2, RAB5IF, DCHS1, MGAT2, PLAA, HNRNPH1, FCSK, PGAP3,
KLHL20, GNAO1, TRAPPC10, NKX2-1, CDC40, KIF5C, PSMB1, GABBR2, SLC35A2, MDGA2, ATP6V0C, EXT2, PGBD5, ARHGEF9, DLAT, MMADHC, CNTNAP2, PAK3, ABCC8, SNRPN, TMEM163, PQBP1, CTSD, UBE4A, PGAP2,
PAK1, SON, POMT1, MAU2, THOC6, CUL4B, ANKLE2, INPP5E, CAMK2G, MFSD2A, BCORL1, HSD17B10, CDK6, SOBP, EML1, FLVCR1, WARS1, PIGV, NDE1, GTF3C3, PPP2R5D, DHX9, UBTF, PSMC1, PDCD6IP,
FRRS1L, WASF1, TMEM107, PEX7, POMT2, CCND2, MYT1L, GLI2, AHDC1, SMC1A, GDI1, TRIM8, RNU6ATAC, KCNC2, NRXN1, ATIC, DNMT3A, UBR5, CLCN4, ADCY5, BAIAP2, SMC3, ALG2, ARFGEF2, SEMA5A,
CEP152, ZNHIT3, ZFX, GRIN2A, NEU1, RBMX, PRUNE1, ARID1A, ASPM, PYCR2, SMARCA4, LARGE1, HERC1, MAN1B1, STXBP1, SATB1, CTNNA2, NELFA, KAT5, MAB21L1, PDHX, SARS1, AMOTL1, KMT2B, IQSEC2,
COPB2, SHMT2, ZSCAN10, PURA, TPR, RAB18, BRF1, MAP2K2, CAMK2A, AP1S2, SLC25A15, NACC1, SMARCE1, NAGA, TRAPPC9, GCK, CYB5R3, INTS11, GTPBP2, FKRP, GAMT, PPIL1, EEFSEC, LMAN2L, GOT2,
RTTN, STIL, OFD1, HNRNPC, PPP1R15B, KLF13, LMX1B, RNU5B-1, NIPBL, SUOX, KDM2B, CRBN, PIGL, OTX2, ALG14, DYNC1I2, BRD4, NANS, INS, ACER3, ROGDI, FGFR3, TBR1, SCN2A, PIK3CA,
CCNK, CHD8, KRAS, BCKDK, DPF2, KIF7, CA2, KICS2, TRMT10A, HMGCL, KLC4, ERLIN2, PHYH, SLC1A2, OCA2, SNAP29, ATP9A, PEX5, RAB3GAP2, HNMT, SLC13A5, SLC9A6, MT-ATP6, KCNJ6, FOXP1,
RFT1, KCNE5, HTT, PIGF, PLEKHG2, KIF14, SOX4, PNKP, NOTCH3, WDR62, SYNGAP1, NFIX, SLC35A3, CYB5A, PIGT, MCM7, RAB3GAP1, CTNND2, ARG1, UBE2A, TSHB, AMT, ACOX1, CEP135, PIGU,
RNF2, SMOC1, SASS6, MEF2C, PPP2R1A, FGFRL1, GRIA1, ZNF407, ADGRG1, ELFN1, GABRA5, TIMM50, PGAP1, AKT3, ITPR1, CIT, ASXL1, PAFAH1B1, SLC26A4, MCPH1, WBP4, CPLX1, NKX2-5, ATRX, COG5,
KCNJ11, FZR1, FRMD4A, POMGNT1, CUL3, AP4B1, PIGW, PUS3, TUBA1A, RAD21, SMARCB1, FUCA1, BCAS3, OPHN1, FKTN, ARID1B, DYM, NIN, DPAGT1, DMPK, C2CD3, MPDU1, TAF13, PDX1, SHROOM4,
GMPPB, SIN3A, COPB1, SLC16A2, SMARCC2, MPV17, HNRNPU, TOR1A, NTRK2, EEF1A2, TSHR, TBC1D20, TUSC3, DYRK1A, NAV3, PCDH19, PRSS12, HDAC8, FGF13, HNRNPK, STAT3, SCN1A, CHRNA7, PLP1, P4HTM,
TRAPPC6B, WIPI2, MTOR, APC2, RNU2-2, NCAPD3, RAC3, KAT6B, NSD2, PEX1, ACAT1, AP4M1, PHF6, YY1, MBTPS2, TTI2, TELO2, GRIN1, OTUD6B, FTCD, ACTL6B, SEMA6B, TBC1D23, CC2D1A, YWHAZ,
VPS4A, SLC6A17, TMEM237, KDM6B, UBE3A, FAT4, GLI3, PRMT7, EHMT1, SEL1L, PCNA, SLC2A1, MECP2, KNL1, CPAP, BRAF, SMARCA2, LRRC8C, RNU4-2, METTL5, LARP7, TFE3, ARID2, SPTAN1, AP4S1,
LETM1, NSD1, HPD, UBE3B, EPB41L1, ARX, LINGO1, CRNKL1, ZBTB18, EIF2S3, ALG13, MED16, UNC13A, TCF4, PIGO, L1CAM, SNX14, GRIA3, AMMECR1, DAG1, NUP37, CTBP1, DPYSL5, ZEB2, SUCLG1,
SRD5A3, COLGALT1, WDR81, CENPE, STAG1, KAT6A, GALNT2, GNPAT, SLC35C1, GABRA1, IQSEC1, MBD5, INPP4A, SMARCD1, PAX8
